Organism: Bos taurus
Source: Gene Ontology annotations
Aspect: biological process
Evidence codes: IBA biological aspect of ancestor; IEA electronic annotation; ISS sequence or structural similarity

Genes annotated directly (2):
- KMT5B (lysine methyltransferase 5B): involved in, ISS
- SHLD1 (shieldin complex subunit 1): involved in, IBA

Genes annotated directly: involved in, IEA (6):
- TFRC (transferrin receptor)
- MAD2L2 (mitotic arrest deficient 2 like 2)
- RIF1 (replication timing regulatory factor 1)
- KMT5C (lysine methyltransferase 5C)
- TP53BP1 (tumor protein p53 binding protein 1)
- HMCES (5-hydroxymethylcytosine binding, ES cell specific)

Further genes annotated to more specific terms (5):
IL4 MSH2 PMS2 TGFB1 TNFSF13

GO term: positive regulation of isotype switching
Any process that activates or increases the frequency, rate or extent of isotype switching.
Identifier: GO:0045830
Synonyms: positive regulation of class switch recombination; positive regulation of class switching; positive regulation of isotype switch recombination; up regulation of isotype switching; up-regulation of isotype switching; upregulation of isotype switching
Parent terms: is a positive regulation of immunoglobulin production; is a positive regulation of immunoglobulin mediated immune response; is a regulation of isotype switching; is a positive regulation of DNA recombination; is a positive regulation of B cell activation; is a positive regulation of developmental process
Regulates: positively regulates isotype switching
Child terms with annotated genes: positive regulation of isotype switching to IgE isotypes (1); positive regulation of isotype switching to IgA isotypes (4); positive regulation of isotype switching to IgG isotypes (3)
